# Cancer stem cell, Brain, Medulloblastoma

Organism: Homo sapiens
Source: CellMarker 2.0
Tissue: Brain
Condition: Medulloblastoma

Marker genes (7):
- NANOG (Nanog homeobox): experiment (PMID 34922631)
- SOX2 (SRY-box transcription factor 2): experiment (PMID 34922631)
- CTNNB1 (catenin beta 1): review (PMID 25940879)
- β-catenin: experiment (PMID 34922631)
- Nestin: review (PMID 25940879)
- PROM1 (prominin 1): reported as CD133; experiment (PMID 34922631); review (PMID 25940879)
- POU5F1 (POU class 5 homeobox 1): reported as OCT4; experiment (PMID 34922631)

Papers: Nestin as a marker of cancer stem cells. Cancer science 2015 (PMID 25940879) | MiR-212-3p functions as a tumor suppressor gene in group 3 medulloblastoma via targeting nuclear factor I/B (NFIB). Acta neuropathologica communications 2021 (PMID 34922631)
